# positive regulation of protein import

Organism: Mus musculus
Source: Gene Ontology annotations
Aspect: biological process
Evidence codes: IMP mutant phenotype; ISO sequence orthology

Any process that activates or increases the frequency, rate or extent of protein import.

Genes annotated directly (4):
- App (amyloid beta precursor protein): involved in, ISO
- Arhgef5 (Rho guanine nucleotide exchange factor 5): involved in, ISO
- Hnrnpm (heterogeneous nuclear ribonucleoprotein M): involved in, ISO
- Tomt (transmembrane O-methyltransferase): involved in, IMP PMID:28504928

Identifier: GO:1904591
Synonyms: positive regulation of protein uptake; up regulation of protein import; up regulation of protein uptake; up-regulation of protein import; up-regulation of protein uptake; upregulation of protein import
Parent terms: is a positive regulation of protein transport; is a regulation of protein import
Regulates: positively regulates protein import
